Organism: Candidozyma auris
Source: Gene Ontology annotations
Aspect: cellular component
Evidence codes: IEA electronic annotation

Genes annotated directly (1):
- B9J08_003885: located in, IEA

GO term: cis-Golgi network membrane
The lipid bilayer surrounding any of the compartments that make up the cis-Golgi network.
Identifier: GO:0033106
Synonyms: cis Golgi network membrane
Parent terms: is a bounding membrane of organelle; part of cis-Golgi network
